Gene list: microglia development (GO:0014005)
Species: Danio rerio
Database: FishEnrichr library GO Biological Process GeneRIF Predicted zscore
Set type: genes predicted for the term from their co-expression with genes already linked to it

Genes (101):
- jupa (junction plakoglobin a)
- stat3 (signal transducer and activator of transcription 3 (acute-phase response factor))
- tjp3 (tight junction protein 3)
- piezo1 (piezo type mechanosensitive ion channel component 1 (Er blood group))
- snx5 (sorting nexin 5)
- inppl1a (inositol polyphosphate phosphatase like 1a)
- havcr1 (hepatitis A virus cellular receptor 1)
- slc12a10.2 (solute carrier family 12 member 10, tandem duplicate 2)
- lrrk2 (leucine-rich repeat kinase 2)
- pax9 (paired box 9)
- nox1 (NADPH oxidase 1)
- ptgs2a (prostaglandin-endoperoxide synthase 2a)
- kitlga (kit ligand a)
- col1a1b (collagen, type I, alpha 1b)
- lpar3 (lysophosphatidic acid receptor 3)
- ptges (prostaglandin E synthase)
- cav1 (caveolin 1)
- foxq1a (forkhead box Q1a)
- dlx3b (distal-less homeobox 3b)
- ptgdsb.1 (prostaglandin D2 synthase b, tandem duplicate 1)
- ano1a (anoctamin 1, calcium activated chloride channel a)
- cd180 (CD180 molecule)
- clcn2c (chloride voltage-gated channel 2c)
- ifi30a (IFI30 lysosomal thiol reductase a)
- m6pr (mannose-6-phosphate receptor (cation dependent))
- ptpn6 (protein tyrosine phosphatase non-receptor type 6)
- wnt5a (wingless-type MMTV integration site family, member 5a)
- cfl1l (cofilin 1 (non-muscle), like)
- myo5b (myosin VB)
- myo1cb (myosin Ic, paralog b)
- twist3 (twist3)
- ar (androgen receptor)
- scinlb (scinderin like b)
- cldnb (claudin b)
- krt8 (keratin 8)
- erbb3a (erb-b2 receptor tyrosine kinase 3a)
- net1 (neuroepithelial cell transforming 1)
- cxcl8b.1 (C-X-C motif chemokine ligand 8b, tandem duplicate 1)
- cnr2 (cannabinoid receptor 2)
- myh9a (myosin, heavy chain 9a, non-muscle)
- gadd45aa (growth arrest and DNA damage inducible alpha a)
- enpp1 (ectonucleotide pyrophosphatase/phosphodiesterase 1)
- bmp2a (bone morphogenetic protein 2a)
- mmp14a (matrix metallopeptidase 14a (membrane-inserted))
- pkz (protein kinase containing Z-DNA binding domains)
- grhl1 (grainyhead like transcription factor 1)
- creb3l2 (cAMP responsive element binding protein 3 like 2)
- gcm2 (GCM transcription factor 2)
- mmp11a (matrix metallopeptidase 11a)
- lyn (LYN proto-oncogene, Src family tyrosine kinase)
- foxi3a (forkhead box I3a)
- pitpnaa (phosphatidylinositol transfer protein, alpha a)
- atp1a1a.2 (ATPase Na+/K+ transporting subunit alpha 1a, tandem duplicate 2)
- hmgcs1 (3-hydroxy-3-methylglutaryl-CoA synthase 1 (soluble))
- ahr2 (aryl hydrocarbon receptor 2)
- mmp2 (matrix metallopeptidase 2)
- runx3 (RUNX family transcription factor 3)
- tp63 (tumor protein p63)
- slc7a7 (solute carrier family 7 member 7)
- ctsk (cathepsin K)
- cd2ap (CD2 associated protein)
- foxq1b (forkhead box Q1b)
- tnfrsf1a (tumor necrosis factor receptor superfamily, member 1a)
- gata3 (GATA binding protein 3)
- klf2b (KLF transcription factor 2b)
- pax1b (paired box 1b)
- mpeg1.1 (macrophage expressed 1, tandem duplicate 1)
- flna (filamin A, alpha (actin binding protein 280))
- anxa3a (annexin A3a)
- jag1b (jagged canonical Notch ligand 1b)
- lum (lumican)
- gna12a (G protein subunit alpha 12a)
- aqp3a (aquaporin 3a)
- rbp7a (retinol binding protein 7a, cellular)
- tfap2c (transcription factor AP-2 gamma (activating enhancer binding protein 2 gamma))
- slc26a2 (solute carrier family 26 member 2)
- acvrl1 (activin A receptor like type 1)
- optn (optineurin)
- sting1 (stimulator of interferon response cGAMP interactor 1)
- fzd2 (frizzled class receptor 2)
- irf7 (interferon regulatory factor 7)
- runx2b (RUNX family transcription factor 2b)
- trpv1 (transient receptor potential cation channel, subfamily V, member 1)
- cebpa (CCAAT enhancer binding protein alpha)
- stat6 (signal transducer and activator of transcription 6, interleukin-4 induced)
- klf6a (KLF transcription factor 6a)
- upk3b (uroplakin 3b)
- sparc (secreted protein, acidic, cysteine-rich (osteonectin))
- pak2a (p21 protein (Cdc42/Rac)-activated kinase 2a)
- scinla (scinderin like a)
- entpd1 (ectonucleoside triphosphate diphosphohydrolase 1)
- cavin1b (caveolae associated protein 1b)
- osr1 (odd-skipped related transcription factor 1)
- rgs2 (regulator of G protein signaling 2)
- rbp4 (retinol binding protein 4, plasma)
- pmaip1 (phorbol-12-myristate-13-acetate-induced protein 1)
- foxc1b (forkhead box C1b)
- pvalb7 (parvalbumin 7)
- dusp6 (dual specificity phosphatase 6)
- mafba (MAF bZIP transcription factor Ba)
- mmp14b (matrix metallopeptidase 14b (membrane-inserted))
